Organism: Homo sapiens
Source: Harmonizome
Gene-disease associations curated from genetic association studies

ITGB2 (leukocyte adhesion deficiency; OMIM mapping confirmed by DO. [SN]. (Human Disease Ontology, DOID_6612))
NFE2L2 (asthma; prenatal exposure delayed effects; disease cluster belonging to disease group immune (Genetic Association Database))
TP53 (brain tumors; disease cluster belonging to disease group cancer (Genetic Association Database))
BDNF, COMT (information processing; disease cluster belonging to disease group other (Genetic Association Database))
ACE, MTHFR, PPARG (cardiovascular risk factors; disease cluster belonging to disease group cardiovascular (Genetic Association Database))
OGG1 (adenocarcinoma; carcinoma, squamous cell; squamous cell carcinoma; stomach neoplasms; disease cluster belonging to disease group cancer (Genetic Association Database))
F2, F5 (ahg deficiency disease; chromosome inversion; hemophilia a; hemorrhage; inversion, chromosome; disease cluster belonging to disease group hematological (Genetic Association Database))
LPL (total cholesterol and ldl-cholesterol; disease cluster belonging to disease group metabolic (Genetic Association Database))
CCL5 (lupus erythematosus; kidney disease; disease cluster belonging to disease group immune (Genetic Association Database))
F5, F8, IL10 (retinal artery occlusion)
MTHFR (cardiovascular diseases; hyperuricemia; disease cluster belonging to disease group cardiovascular (Genetic Association Database))
BRAF, EGFR, KRAS, PIK3CA (cystadenocarcinoma, mucinous; cystadenocarcinoma, serous; pancreatic neoplasm; pancreatic neoplasms; disease cluster belonging to disease group cancer (Genetic Association Database))
SFTPD (surfactant protein-d; disease cluster belonging to disease group unknown (Genetic Association Database))
APOA5 (triglycerides; cholesterol, ldl; disease cluster belonging to disease group metabolic (Genetic Association Database))
ABCG5, APOA1, APOE (serum lipids; disease cluster belonging to disease group other (Genetic Association Database))
CCL5, IL1B, MPO, NOD2, TLR4, TP53 (gastritis; helicobacter infections; stomach neoplasms; disease cluster belonging to disease group cancer (Genetic Association Database))
TP53 (carcinoma, papillary; lymphatic metastasis; neoplasms, radiation-induced; thyroid neoplasm; thyroid neoplasms; disease cluster belonging to disease group cancer (Genetic Association Database))
TNF (chorioamnionitis; infection of amniotic sac and membranes; premature birth; disease cluster belonging to disease group reproduction (Genetic Association Database))
TP53 (carcinoma, squamous cell; head and neck neoplasms; neoplasm metastasis; neoplasm recurrence, local; neoplasms, second primary; squamous cell carcinoma; disease cluster belonging to disease group cancer (Genetic Association Database))
NAT1 (congenital anomalies; cleft lip with or without cleft palate; disease cluster belonging to disease group developmental (Genetic Association Database))
APOE, CETP, LIPC (cholesterol; cholesterol, hdl; lipoprotein; lipids; disease cluster belonging to disease group metabolic (Genetic Association Database))
ADRB2 (steroid-requiring asthma in sedentary women; disease cluster belonging to disease group immune (Genetic Association Database))
GAL (anxiety disorder; alcoholism; disease cluster belonging to disease group psych (Genetic Association Database))
BRAF, KRAS (colonic neoplasms; colorectal neoplasms; microsatellite instability; rectal neoplasms; disease cluster belonging to disease group cancer (Genetic Association Database))
GNAS, PDE11A, PDE8B, PRKAR1A (adenoma; adrenal cortex neoplasms; cushing syndrome; disease cluster belonging to disease group cancer (Genetic Association Database))
IL12A, IL18 (arthritis; lupus erythematosus, systemic; proteinuria; disease cluster belonging to disease group immune (Genetic Association Database))
IFNG, IL10, IL6, TNF (alphavirus infections; infectious mononucleosis; q fever; disease cluster belonging to disease group infection (Genetic Association Database))
CYBA, NOS3 (albuminuria; atherosclerosis; heart diseases; hypertension; disease cluster belonging to disease group cardiovascular (Genetic Association Database))
CRYBA1, CRYGD (familial cataract; disease cluster belonging to disease group vision (Genetic Association Database))
HLA-B (rheumatoid spondylitis; spondylarthropathies; spondylitis, ankylosing; disease cluster belonging to disease group immune (Genetic Association Database))

Collection: GAD Gene-Disease Associations
